Disease: Huntington's disease-like 1
Species: Homo sapiens
Database: Alliance of Genome Resources disease annotations
Description: A prion disease that is characterized by a phenocopy of Huntington disease (unwanted choreatic movements, behavioral and psychiatric disturbances and dementia) that has material basis in autosomal dominant inheritance of 8 extra octapeptide repeats in the prion protein (PRNP) gene on chromosome 20p13.
Identifier: DOID:0090103
Synonyms: early-onset prion disease with prominent psychiatric features; HDL1; HLN1; Huntington disease-like 1; Huntington-Like Neurodegenerative Disorder 1; Huntington-Like Neurodegenerative Disorder, Autosomal Dominant
Parent terms: is a Huntington's disease; is a prion disease
Evidence codes: IAGP association of genotype and phenotype

Associated genes (1):
- PRNP (prion protein (Kanno blood group)): implicated, IAGP
